Gene set: Immune_system
Species: Homo sapiens
Database: Enrichr library Jensen TISSUES
Set type: genes or proteins expressed in a tissue or cell type
Resource: http://tissues.jensenlab.org/

Genes (1046):
A2M, AAAS, ABCA1, ABCB1, ABCG1, ABL1, ACE, ACKR1, ACOT1, ACP3, ACTB, ACTG1, ADA, ADAM10, ADAM17, ADGRE5, ADIPOQ, ADORA2A, ADRB2, ADSL, AFF1, AFF2, AGFG1, AGO2, AGTR1,
AIF1, AIM2, AIRE, AKT1, AKTIP, ALB, ALCAM, ALDH7A1, ALK, ALOX5, ANPEP, ANXA1, ANXA2, ANXA5, AOC3, APAF1, APCS, APOA1, APOB, APOBEC3F, APOBEC3G, APOE, APOH, AQP4, AR,
ARG1, ARPC1A, ATF3, ATG16L1, ATG5, ATG7, ATM, ATN1, ATP2C1, AXL, B2M, B3GAT1, BACE1, BATF, BAX, BCAR1, BCKDHA, BCL10, BCL2A1, BCL2L1, BCL2L11, BCL3, BCR, BDNF, BECN1,
BIRC2, BIRC3, BMI1, BSG, BST2, C1QBP, C1R, C3, C3AR1, C4B, C5AR1, CABIN1, CADM1, CALM1, CALM2, CALM3, CALR, CAMP, CANX, CARD11, CARD9, CARTPT, CASP1, CASP2, CASP3,
CASP8, CASP9, CAT, CAV1, CBL, CCL1, CCL11, CCL13, CCL17, CCL18, CCL2, CCL22, CCL23, CCL24, CCL25, CCL27, CCL3, CCL3L1, CCL4, CCL4L1, CCL4L2, CCL5, CCL7, CCL8, CCN2,
CCNB1, CCND1, CCND2, CCND3, CCNT1, CCR1, CCR2, CCR3, CCR4, CCR5, CCR8, CCR9, CD14, CD163, CD19, CD1D, CD2, CD200, CD200R1, CD27, CD274, CD276, CD33, CD34, CD38,
CD3E, CD4, CD40LG, CD44, CD46, CD47, CD48, CD5, CD52, CD53, CD55, CD58, CD59, CD63, CD68, CD69, CD7, CD74, CD79A, CD81, CD84, CD8A, CD9, CD93, CD99,
CDA, CDC42, CDK1, CDK2, CDK4, CDK6, CDK9, CDKN1A, CDKN1B, CDKN2A, CDKN2B, CDR1, CDR2, CDSN, CEACAM1, CEACAM8, CEBPA, CEBPB, CENPV, CFB, CFL1, CFLAR, CFP, CGAS, CHI3L1,
CHL1, CHUK, CIITA, CISH, CLEC4E, CLPS, CLU, CMA1, CNR1, CNR2, CNTN5, CORO1A, CORT, CP, CR1, CR2, CREB1, CREBBP, CRH, CRLF2, CRP, CSF1, CSF1R, CSF2, CSF2RA,
CSF3, CSF3R, CSK, CTCF, CTNNB1, CTRL, CTSA, CTSB, CTSD, CTSG, CTSL, CTSS, CXCL1, CXCL10, CXCL11, CXCL12, CXCL14, CXCL16, CXCL2, CXCL5, CXCL8, CXCL9, CXCR1, CXCR2, CXCR3,
CXCR4, CXCR6, CYBB, CYCS, CYGB, CYLD, CYP1A1, CYP1B1, CYP27B1, CYP2B6, CYP2E1, CYSLTR1, DCK, DDX41, DECR1, DEFB1, DEFB103A, DEFB103B, DEFB4A, DEFB4B, DHDH, DIABLO, DICER1, DLAT, DLL1,
DLL4, DNM2, DNMT1, DNMT3A, DNMT3B, DNTT, DOCK2, DOCK8, DPP4, DPT, DSG1, DSG3, DUOX1, DUOX2, DUSP1, EBAG9, EDA, EDN1, EGF, EGR1, EGR2, EIF2AK3, ELANE, ELAVL1, ELN,
EMB, ENG, ENPEP, ENTPD1, EP300, EPCAM, EPO, EPOR, ERAP1, ERCC1, ERCC2, ERVW-1, ESAM, ESR2, ESX1, ETS1, ETS2, ETV6, EVPL, EZH2, EZR, F2, F3, F8, F9,
FABP4, FADD, FAS, FASLG, FBXW7, FCAR, FCER1G, FCER2, FCGR1A, FCGR2A, FCGR2B, FCGR3A, FCGR3B, FCGRT, FCN2, FGF2, FGF7, FGFR1, FGL2, FGR, FKBP1A, FKBP1C, FLG, FLT1, FN1,
FOLR2, FOS, FOXO1, FOXO3, FPR1, FPR2, FURIN, FUT2, FUT4, FUT7, FXYD5, FYB1, FYN, GAB2, GAD2, GADD45A, GADD45B, GAPDH, GATA1, GATA2, GATA3, GC, GDNF, GFAP, GFI1,
GGT1, GGT2P, GJA1, GJB6, GLI3, GLS, GMPS, GNLY, GOLPH3, GP2, GPNMB, GPR132, GPR15, GPX1, GRAP2, GRB2, GRN, GSK3B, GSN, GSTM1, GSTP1, GSTT1, GTPBP4, GUSB, GYPA,
GYPC, GZMA, GZMB, GZMK, H1-0, H2AC18, H2AC20, H2AX, HAMP, HAVCR1, HBA1, HBB, HBE1, HBEGF, HBZ, HCCS, HCK, HDAC1, HDAC11, HDAC2, HDAC7, HDC, HECA, HFE, HGF,
HIF1A, HLA-A, HLA-B, HLA-C, HLA-DMA, HLA-DPB1, HLA-DQA1, HLA-DQB1, HLA-DQB2, HLA-DRA, HLA-DRB1, HLA-DRB5, HLA-E, HLA-G, HMGA2, HMGB1, HMGCR, HMMR, HMOX1, HNF4A, HP, HPGDS, HPRT1, HRAS, HRH2,
HRH4, HSA-MIR-125B-5P, HSA-MIR-142-3P, HSA-MIR-146A-5P, HSA-MIR-150-5P, HSA-MIR-155-5P, HSA-MIR-17-5P, HSA-MIR-223-3P, HSP90AA1, HSP90B1, HSPA1A, HSPA4, HSPA5, HSPA8, HSPB1, HSPB2-C11orf52, HSPB3, HSPD1, HSPE1, HSPG2, ICAM1, ICAM2, ID2, ID3, IFI30,
IFIH1, IFIT1, IFNA1, IFNA17, IFNA2, IFNAR2, IFNB1, IFNG, IFNGR1, IFNL3, IFT43, IGF1, IGF1R, IGF2, IGFBP3, IKBKB, IKBKG, IKZF1, IKZF3, IL10, IL10RA, IL10RB, IL11, IL12RB1, IL13,
IL15, IL16, IL17A, IL17F, IL17RA, IL17RB, IL18, IL18BP, IL19, IL1A, IL1B, IL1R1, IL1RN, IL2, IL22, IL23R, IL25, IL27, IL27RA, IL2RA, IL2RB, IL2RG, IL3, IL31, IL32,
IL33, IL33R, IL37, IL4, IL4R, IL6, IL6R, IL7, IL9, INPP5D, INS, IRAK1, IRAK3, IRAK4, IRF1, IRF2, IRF3, IRF4, IRF5, IRF6, IRF8, IRGM, ISG15, ISG20, ITGA2,
ITGA2B, ITGA4, ITGA5, ITGAL, ITGAM, ITGB1, ITGB2, ITGB3, ITGB7, ITIH4, ITK, IVL, JAG1, JAK1, JAK2, JAK3, JUN, JUNB, JUND, KCNA3, KCNN4, KDR, KEAP1, KIR3DL2, KIT,
KITLG, KLF2, KLHL27, KLRB1, KMT2A, KNG1, KRT14, KRT18, LAIR1, LAMP1, LAMP2, LBP, LCN2, LCP1, LCP2, LDLR, LEF1, LEP, LEPR, LGALS3, LGALS3BP, LGALS4, LGALS7, LGALS7B, LGALS9,
LIF, LILRA6, LILRB1, LINC-ROR, LMLN, LMO2, LOX, LPA, LPL, LRP1, LTA, LTB, LTB4R, LY6E, LY9, LY96, LYN, LYZ, MADCAM1, MAF, MAG, MALT1, MAP2K1, MAP2K3, MAP2K7,
MAP3K8, MAP4K1, MAPK1, MAPK14, MAPK3, MAPK8, MAPK9, MARCO, MAVS, MB, MBL2, MBP, MCL1, MDM2, MEFV, MERTK, MFGE8, MGAM, MGAT4C, MGMT, MICA, MIF, MIR17HG, MIR7-3HG, MLLT1,
MLLT10, MME, MMP1, MMP10, MMP11, MMP13, MMP14, MMP2, MMP3, MMP7, MMP8, MMP9, MOG, MPO, MRAP, MRC1, MS4A2, MSH6, MSLN, MSN, MSR1, MTHFR, MTOR, MUC5B, MX1,
MYB, MYC, MYCN, MYD88, MYOM2, NAAA, NAMPT, NCAM1, NCF1, NCK1, NDUFA6, NDUFAB1, NEDD9, NELFCD, NES, NF1, NFAT5, NFE2L2, NFIL3, NFKB1, NFKB2, NFKBIA, NFKBIB, NGF, NGFR,
NLRC4, NLRP1, NLRP3, NOD1, NOD2, NOG, NOS2, NOS3, NOTCH1, NOTCH2, NOTCH4, NPB, NPC1, NPM1, NPS, NPY, NQO1, NR1H3, NR3C1, NR4A1, NRAS, NT5E, NUP214, OAT, OCLN,
ODC1, OGA, OGG1, OLR1, OMA1, ORAI1, OSM, P2RX4, P2RX7, PARP1, PBX1, PCLAF, PDC, PDCL, PDE4A, PDE6B, PDGFA, PDGFB, PDGFRA, PDGFRB, PDIA3, PDLIM4, PDLIM7, PDXK, PF4,
PGF, PGLYRP1, PGM1, PHB2, PI3, PIGA, PIGR, PIK3CD, PIK3CG, PIM1, PIM2, PLA2G10, PLA2G1B, PLA2G2A, PLA2G4A, PLAT, PLAU, PLAUR, PLCG1, PLCG2, PLEK, PLG, PLIN2, PLP1, PMAIP1,
PNP, POMC, PON1, PPARA, PPARG, PPBP, PPIA, PPIG, PPP3CA, PRAME, PRDX1, PRF1, PRKDC, PRL, PRNP, PROM1, PRSS3, PRTN3, PSEN1, PSMA7, PSMB10, PSMB8, PSMB9, PTCRA, PTEN,
PTER, PTGER1, PTGER4, PTGES, PTGS1, PTGS2, PTK2, PTK2B, PTMA, PTPA, PTPN11, PTPN2, PTPN22, PTPN6, PTPRC, PVR, PXN, PYCARD, RAB27A, RAB5A, RAB7A, RAC2, RAD51, RAF1, RAG1,
RAG2, RBFOX3, RBM8A, RBP3, RBPJ, RCAN1, RDH11, RDX, REL, RELA, REN, RETN, RETNLB, RFX1, RFXANK, RGMA, RHOA, RHOJ, RIGI, RIPK1, RIPK2, RNASEL, RO60, RPS6KB1, RRAD,
RSAD2, RUNX1, RUNX3, S100A8, S100A9, S100B, S1PR1, S1PR3, SAA1, SAG, SAMHD1, SCARB1, SCARB2, SCARF1, SCD5, SDC1, SELE, SELL, SELP, SELPLG, SEMA4D, SERPINA1, SERPINB2, SERPINB5, SERPINB9,
SERPINC1, SERPINE1, SERPINH1, SH2D1A, SHC1, SHPK, SIGLEC1, SIL1, SIRT1, SKP2, SLAMF1, SLC11A1, SLC11A2, SLC26A3, SLC26A5, SLC2A1, SLC3A2, SLC40A1, SLPI, SMAD2, SMAD3, SMAD7, SMOC1, SMPD1, SNCA,
SOAT1, SOCS1, SOCS3, SOD1, SOS1, SP1, SPG7, SPHK1, SPI1, SPN, SPP1, SPTA1, SQSTM1, SRC, SRSF1, SRY, SSB, SST, STAB1, STAT1, STAT2, STAT3, STAT4, STAT5A, STAT5B,
STAT6, STIM1, STX11, SYK, TAAR1, TAC1, TACR1, TAL1, TAPBP, TBK1, TCF12, TCF3, TCF4, TCHH, TCOF1, TEK, TERT, TET2, TF, TFRC, TGFB1, TGFB2, TGFB3, TGFBR2, TGM2,
TH, THBS1, THY1, TIMP1, TIMP2, TIMP3, TIPARP, TIRAP, TJP1, TK1, TLR1, TLR10, TLR2, TLR3, TLR4, TLR5, TLR6, TMSB4X, TNC, TNF, TNFAIP3, TNFRSF10A, TNFRSF10B, TNFRSF1A, TNFRSF1B,
TNFRSF21, TNFRSF25, TNFRSF6B, TNFRSF8, TNFSF10, TNFSF12, TNFSF14, TNFSF15, TOP1, TOR1A, TP53, TP53BP1, TPO, TPT1, TRADD, TRAF1, TRAF3, TRAF5, TRAF6, TRAT1, TREM1, TRIAP1, TRIM21, TRIM33, TRIM37,
TRIM5, TSC22D3, TSHR, TSPO, TTR, TUBB4A, TXN, TYK2, TYRO3, TYROBP, TYRP1, UBE2D1, UCHL1, UNC13D, UNG, VAV1, VCAM1, VCAN, VCL, VDR, VEGFA, VIL1, VIP, VIPR1, VTN,
VTRNA1, VWF, WAS, WDR11, WDTC1, WNT3A, WNT5A, WT1, XBP1, XCL1, XIAP, XK, XRCC1, XRCC4, XRCC5, XRCC6, YARS1, YY1, ZAP70, ZFP36, ZNF654
